# purine-containing compound transmembrane transport

Organism: Xenopus tropicalis
Source: Gene Ontology annotations
Aspect: biological process
Evidence codes: IEA electronic annotation

The process in which a purine-containing compound is transported across a membrane. A purine-containing compound is any compound that contains purine or a formal derivative thereof.

Genes annotated directly (1):
- slc17a9 (solute carrier family 17 member 9): acts upstream of or within, IEA

Further genes annotated to more specific terms (8):
lrrc8e, slc25a16, slc25a24, slc25a4, slc25a42, slc25a5, slc28a3, slc33a1

Identifier: GO:0072530
Synonyms: purine-containing compound membrane transport
Parent terms: is a transmembrane transport; is a nitrogen compound transport
Child terms with annotated genes: purine nucleoside transmembrane transport (1); acetyl-CoA transmembrane transport (1); coenzyme A transmembrane transport (2); mitochondrial ADP transmembrane transport (2); guanine nucleotide transmembrane transport (1); mitochondrial ATP transmembrane transport (3)
